Organism: Homo sapiens
Source: ChEA3 tissue library, upper GI
Content: genes co-expressed with the factor in samples of this tissue

Co-expressed genes (300):
MIR1915HG, IGSF22, MORC1, NPM1P24, GOLGA2P9, SLC10A1, C6orf163, FOXO1, BAD, AKAP11, AC007229.3, KCNF1, TIMM8A, ZNF662, PTPRN2, PNLIPRP2, RP11-172F4.2, RP11-574F21.3, SLC25A11, TMEM86A, FRMD5, ZKSCAN2, TMEM187, PPP1R2P4, PRKAB2,
SRM, RP11-401N16.2, SRRM4, CATSPERD, CCDC159, TMEM214, POLR3GL, THOC2, PLK4, ST13P21, CTD-2213F21.1, DNM1P34, ARMC12, PADI4, RLBP1, LIN54, RPL23AP7, GCLC, HIC1, TNFRSF19, ZNF655, SSH3, OR7E104P, RPL23AP74, YME1L1,
GASK1B, CTC-550B14.1, CHIC2, TMEM132C, C11orf68, KIF5C, COA4, TXNDC16, HEXA, SELENOI, SLC39A11, BCRP2, SRR, DHRS1, RPL7P32, RPS2P4, ARF6, RTP4, GALNS, RP11-353H3.1, APPL2, RPS3AP42, CMC4, EGFLAM, VIRMA,
STAU2, RPL13AP2, CCDC149, GRSF1, MYCN, GLUD1P3, REV3L, RP11-56B16.2, PSMD7, RWDD3, NIM1K, C9, GLIS2, ZNF12, CDH19, DLX1, INO80C, TSSK3, RP11-228M15.1, PTPDC1, RANBP6, KIAA2013, MRPL17, SNUPN, RP11-465N4.2,
TRPC4, MTCO3P12, TRAPPC3, RP11-638L3.4, RP1-96H9.5, AC090602.2, ARHGAP11B, RARA, THAP10, CEP19, ANKRD46, USP16, BFAR, FLG2, PRTFDC1, KCTD7, MRGPRX3, CNNM1, ARGFXP1, GS1-124K5.12, AIRE, CDYL, CIP2A, MTLN, TMEM62,
RALYL, SMKR1, SLC4A7, LRR1, TOB2, CNN2P9, ARID2, FBXL8, ABI2, PDE4A, ZKSCAN8P1, PRKN, SSPOP, AC007283.4, TMEM25, SKA2, PRADC1, BNIPL, AC097713.5, RP11-674I16.2, MAGEE2, EIF4A1P2, KRT8P15, PALM2AKAP2, IQCE,
ASNSD1, MEGF10, SYT17, SHFL, ERLEC1P1, PXMP4, NPFF, C1QTNF9B, RP11-452D2.2, TMEM167A, PZP2P, ATP1A2, TANGO2, THTPA, MPZ, KCNIP1, KIRREL2, RIMBP3B, RP11-52B19.10, TPTEP1, NADSYN1, SF3B5, RP11-747H12.5, TMEM11, TMEM50B,
MCCC1, KNG1, VDAC1P8, EXOC8, AADACL3, EPHB2, MRGPRF, RP11-791G16.2, RP11-389O22.4, KPNA3, CNTFR, NKAPP1, CLUHP3, GINS4, CMBL, EPB41L5, ZNF396, MIP, SCN7A, ZMAT1, PRAMEF19, FAP, ST13P10, AC027612.3, TERF1P4,
NSFL1C, GAPDHP72, MTRNR2L7, GGT8P, METTL3, RP11-382A20.3, JAZF1, RABGEF1, ST13P5, SMAD7, IFT81, MBLAC2, PPP1R35, GTF2H5, GGPS1, TIPE3, ZNF418, IPO8, VAMP1, SASS6, C2orf92, MFGE8, RP4-583P15.15, ZNF91, HNRNPLL,
RPL23P11, STAC2, ZNF443, TLK2P1, GOLGA8T, RPSAP14, FFAR4, STK33P1, DHX15, COL20A1, AL138479.3, TM6SF2, FSIP1, MADCAM1, BCAR1, FANCD2, RPL7P1, C15orf61, LDHAL6CP, AC006014.8, FAM111A, ARNT2, NLRP3, ACO1, KRT26,
DCLK2, LRRTM4, SEPTIN8, CABLES1, SYN3, PRDM11, ADGRF3, PPIL4, AZI2, TMEM39A, SEC14L6, RP11-100N21.1, EEF2KMT, PSPN, ARHGEF1, RASSF8, RPL32P33, CEP41, PIGF, NFIA, CD40LG, H3P36, FRG1, PACS1, SYT10,
DDAH2, AC023908.1, SEM1, ZNF461, DACH1, UBE2L3, SFT2D3, THOC5, CD28, CSTL1, LRRN4CL, BPI, NABP2, STK11IP, TFB1M, ACAD10, IFI27L1, BRIX1, RIMBP3, LZTS2, FRMD4A, RP11-96C23.11, IK, CT55, FAM86B1

Transcription factor: HDX (highly divergent homeobox)
